Curated Gene Ontology annotations of one organism
Evidence codes: EXP inferred from experiment

extracellular region (cellular component, GO:0005576)
- P0DRA1 (Mastoparan-VB1): located in, EXP PMID:18723059
- P0DRA3 (VESP-VB1): located in, EXP PMID:18723059

Organism: Vespa bicolor
